Organism: Homo sapiens
Source: Gene Ontology annotations
Aspect: biological process
Evidence codes: IEA electronic annotation; ISS sequence or structural similarity

Genes annotated directly (3):
- MIR133A1 (microRNA 133a-1): involved in, ISS (occurs in heart left ventricle)
- CASQ2 (calsequestrin 2): involved in, IEA; ISS (has input KCNH2) PMID:21063088
- MIR1-1 (microRNA 1-1): involved in, ISS

Further genes annotated to more specific terms (4):
RNF207 KCNE3 NOS1AP NOS1

GO term: regulation of membrane repolarization during ventricular cardiac muscle cell action potential
Any process that modulates the frequency, rate or extent of membrane repolarization during ventricular cardiac muscle cell action potential.
Identifier: GO:1905024
Parent terms: is a regulation of ventricular cardiac muscle cell membrane repolarization; is a regulation of membrane repolarization during cardiac muscle cell action potential
Regulates: regulates membrane repolarization during ventricular cardiac muscle cell action potential
Child terms with annotated genes: negative regulation of membrane repolarization during ventricular cardiac muscle cell action potential (1); positive regulation of membrane repolarization during ventricular cardiac muscle cell action potential (3)
